Organism: Rattus norvegicus
Source: Alliance of Genome Resources disease annotations
Evidence codes: IEA electronic annotation; IMP mutant phenotype

Associated genes (1):
- Cyp27b1 (cytochrome P450, family 27, subfamily b, polypeptide 1): implicated, IMP PMID:32231239; IMP (Cyp27b1<em1Thka>) PMID:32231239 | implicated via orthology, IEA based on CYP27B1 (Hsa)

Disease: vitamin D-dependent rickets type 1A
A vitamin D-dependent rickets that is characterized by abnormally low levels of calcitriol and that has material basis in mutation in the gene encoding 25-hydroxyvitamin D3-1-alpha-hydroxylase (CYP27B1) on chromosome 12q13.
Identifier: DOID:0080886
Synonyms: 1-alpha, 25-hydroxyvitamin D3 deficiency, selective; 1-alpha-hydroxylase deficiency; 25-Hydroxycholecalciferol-1-Hydroxylase Deficiency; CYP27B1-RELATED CONDITION; PDDR1A; PDDR IA
Parent terms: is a autosomal recessive disease; is a vitamin D-dependent rickets
